Ovarian_Wood03_173genes
Homo sapiens, GeneSigDB

SuppTable 5. Genes with Altered mRNA Abundance in Forskolin-stimulated PCOS Theca Cells Genes with altered mRNA abundance on the U133 chips in untreated PCOS compared to untreated normal (NL) theca cells are shown. The PCOS-to-normal ratio (PCOS/NL) and corresponding p-value for each gene on the U133 and U95A chip is indicated.

Tissue: Ovarian
Study organism: Human
Platform: Affymetrix human genome U133 (HG-U133A and HG-133B)
Source paper: PMID 12734205, TableS51

Genes (167):
ACSL4 ADAM19 ADARB1 ADGRG6 ADORA2B AFG3L2 AKR1B10 ALDH1A3 ALDH3A2 ANXA3 AOX1 ARL6IP1 ATP11A ATP6V1E1 B4GALT1 BAMBI C1D C7 CA9 CASP1 CBR1 CCDC69 CD200 CD34 CD44
CD58 CDC42EP3 CDKN2C CFI CHST7 CITED2 CLEC11A CLU COL15A1 COL6A1 COL6A3 COX16 CPZ CREB3 CREB3L1 CTDSPL CTPS1 CXADR CYB5A CYP17A1 DCLK1 DDX21 DHRS3 DKK1 DLAT
DPP4 DSP EEF1E1 EIF2S3 EIF3F EMP1 F10 FAM168A GABBR2 GDF15 GGH GLRX HAGH HK2 HMGCR HMGCS1 HSD17B6 HSPA9 ID2 IDH1 IDI1 IGFBP3 IL18 IMPDH1 IPO5
IRAK3 JAG2 KDSR LEPROTL1 LETMD1 LIMCH1 LONP1 LTBP1 LUM LYST MAP3K8 ME1 MEST MGP MME MSMO1 MTX2 MYO10 NAE1 NEDD8 NEFH NMT2 NPPB NPR3 NQO1
NSMAF NT5C2 NT5E NUTF2 OAT PAICS PAIP1 PCDH7 PDCD2 PDGFA PDZRN3 PIK3C3 PLA2G7 PLLP PLP1 PLPP3 PLXNC1 PMM2 PNMA2 PPM1D PRKX PSMD14 PSMD7 QDPR RAPGEF4
RARRES1 RASSF2 RGS10 RNF144A RPS2 SC5D SERPINF1 SERPING1 SIPA1L1 SLC11A2 SLC1A1 SLC25A4 SLC26A2 SLC31A1 SLC31A2 SLC3A2 SNRPA1 SPARCL1 SQLE SRPX2 SRSF2 SSBP2 STK39 SWAP70 TAF15
TEK TFRC TMEFF1 TNFAIP2 TP53I11 TSPAN8 TXNDC9 TXNRD1 UCHL1 UCHL3 USP14 UST VCAM1 WASHC5 WNT5A ZFP36L1 ZNF45
